# muscle thin filament assembly

Organism: Danio rerio
Source: FishEnrichr library Phenotype GeneRIF
Set type: genes linked to the term through PubMed papers that mention both

Genes (16):
tnnt2a, ttn.2, tnnt3a, mef2cb, mef2aa, hsp90aa1.1, tmod4, tnnt2c, tnnt3b, mef2ca, naca, mef2ab, mef2b, smyhc1, myo18aa, mef2d
